GO term: Noc4p-Nop14p complex
Species: Gallus gallus
Database: Gene Ontology annotations
Description: A heterodimer associated with precursors of the eukaryotic small ribosomal subunit, including the 90S preribosome; involved in small subunit biogenesis.
Identifier: GO:0030692
Synonyms: Nop7 complex; Nop7 subcomplex
Parent terms: is a Noc complex; part of 90S preribosome; part of preribosome, small subunit precursor
Aspect: cellular component
Evidence codes: IBA biological aspect of ancestor

Genes annotated directly (2):
- NOC4L (nucleolar complex associated 4 homolog): part of, IBA
- NOP14 (NOP14 nucleolar protein): part of, IBA
